Organism: Homo sapiens
Source: Harmonizome dataset Sanger Dependency Map Cancer Cell Line Proteomics
Set type: cell line
Association: gene-cell line associations by differential expression of genes across cell lines
Measurement: protein expression by mass spectrometry

Higher abundance (97):
- ANKS1B (ankyrin repeat and sterile alpha motif domain containing 1B)
- ARHGEF12 (Rho guanine nucleotide exchange factor 12)
- ARMC8 (armadillo repeat containing 8)
- CAMKV (CaM kinase like vesicle associated)
- CAPN7 (calpain 7)
- CC2D1B (coiled-coil and C2 domain containing 1B)
- CD55 (CD55 molecule (Cromer blood group))
- CD99L2 (CD99 molecule like 2)
- CDC42EP5 (CDC42 effector protein 5)
- CEP57 (centrosomal protein 57)
- CLGN (calmegin)
- CLPX (caseinolytic mitochondrial matrix peptidase chaperone subunit X)
- CMC2 (C-X9-C motif containing 2)
- CPD (carboxypeptidase D)
- DDX21 (DExD-box helicase 21)
- DHX36 (DEAH-box helicase 36)
- DNAJC1 (DnaJ heat shock protein family (Hsp40) member C1)
- DPY19L1 (dpy-19 like C-mannosyltransferase 1)
- DYNLL1 (dynein light chain LC8-type 1)
- ECHDC1 (ethylmalonyl-CoA decarboxylase 1)
- EED (embryonic ectoderm development)
- EIF2A (eukaryotic translation initiation factor 2A)
- EML3 (EMAP like 3)
- EPB41L3 (erythrocyte membrane protein band 4.1 like 3)
- EXOSC4 (exosome component 4)
- FARS2 (phenylalanyl-tRNA synthetase 2, mitochondrial)
- FURIN (furin, paired basic amino acid cleaving enzyme)
- GMDS (GDP-mannose 4,6-dehydratase)
- GRB10 (growth factor receptor bound protein 10)
- GRWD1 (glutamate rich WD repeat containing 1)
- HECTD1 (HECT domain E3 ubiquitin protein ligase 1)
- HLA-DPA1 (major histocompatibility complex, class II, DP alpha 1)
- HLA-DPB1 (major histocompatibility complex, class II, DP beta 1)
- HLTF (helicase like transcription factor)
- IDH3B (isocitrate dehydrogenase (NAD(+)) 3 non-catalytic subunit beta)
- IER3IP1 (immediate early response 3 interacting protein 1)
- INO80B (INO80 complex subunit B)
- INTS5 (integrator complex subunit 5)
- KANSL3 (KAT8 regulatory NSL complex subunit 3)
- KATNAL2 (katanin catalytic subunit A1 like 2)
- L3MBTL3 (L3MBTL histone methyl-lysine binding protein 3)
- LIPH (lipase H)
- LRP1 (LDL receptor related protein 1)
- LSG1 (large 60S subunit nuclear export GTPase 1)
- MAFK (MAF bZIP transcription factor K)
- MARS2 (methionyl-tRNA synthetase 2, mitochondrial)
- MBLAC2 (metallo-beta-lactamase domain containing 2)
- MDH2 (malate dehydrogenase 2)
- MICAL1 (microtubule associated monooxygenase, calponin and LIM domain containing 1)
- MLST8 (MTOR associated protein MLST8)
- MRPL1 (mitochondrial ribosomal protein L1)
- NDRG1 (N-myc downstream regulated 1)
- NDUFAF2 (NADH:ubiquinone oxidoreductase complex assembly factor 2)
- NHERF2 (NHERF family PDZ scaffold protein 2)
- NKRF (NFKB repressing factor)
- NOC2L (NOC2 like nucleolar associated transcriptional repressor)
- NOC3L (NOC3 like DNA replication regulator)
- NPAT (nuclear protein, coactivator of histone transcription)
- NT5E (5'-nucleotidase ecto)
- NUDT16 (nudix hydrolase 16)
- OPA1 (OPA1 mitochondrial dynamin like GTPase)
- PBX3 (PBX homeobox 3)
- POLR2K (RNA polymerase II, I and III subunit K)
- POP4 (POP4 ribonuclease P/MRP subunit)
- PPIF (peptidylprolyl isomerase F)
- PSPH (phosphoserine phosphatase)
- PURB (purine rich element binding protein B)
- RAPGEF4 (Rap guanine nucleotide exchange factor 4)
- RNASET2 (ribonuclease T2)
- RNF185 (ring finger protein 185)
- RPL23A (ribosomal protein L23a)
- RREB1 (ras responsive element binding protein 1)
- RRP1B (ribosomal RNA processing 1B)
- S100A4 (S100 calcium binding protein A4)
- SBDS (SBDS ribosome maturation factor)
- SIRAL1 (SIR2 antiphage like 1)
- SLC19A1 (solute carrier family 19 member 1)
- SLC27A1 (solute carrier family 27 member 1)
- SLC27A3 (solute carrier family 27 member 3)
- SLC38A2 (solute carrier family 38 member 2)
- SLCO4A1 (solute carrier organic anion transporter family member 4A1)
- SLK (STE20 like kinase)
- SNU13 (small nuclear ribonucleoprotein 13)
- SRMS (src-related kinase lacking C-terminal regulatory tyrosine and N-terminal myristylation sites)
- STOML2 (stomatin like 2)
- SUPV3L1 (Suv3 like RNA helicase)
- TAOK1 (TAO kinase 1)
- TESC (tescalcin)
- TM9SF3 (transmembrane 9 superfamily member 3)
- TSC22D1 (TSC22 domain family member 1)
- TSPAN3 (tetraspanin 3)
- TTN (titin)
- VCP (valosin containing protein)
- VDAC2 (voltage dependent anion channel 2)
- WDR11 (WD repeat domain 11)
- ZNF185 (zinc finger protein 185 with LIM domain)
- ZNF768 (zinc finger protein 768)

Lower abundance (99):
- ABHD16A (abhydrolase domain containing 16A, phospholipase)
- AGK (acylglycerol kinase)
- ALG11 (ALG11 alpha-1,2-mannosyltransferase)
- ATRN (attractin)
- BAD (BCL2 associated agonist of cell death)
- BCL2L13 (BCL2 like 13)
- BEND2 (BEN domain containing 2)
- BIRC6 (baculoviral IAP repeat containing 6)
- BLOC1S2 (biogenesis of lysosomal organelles complex 1 subunit 2)
- BLOC1S6 (biogenesis of lysosomal organelles complex 1 subunit 6)
- BPGM (bisphosphoglycerate mutase)
- CASK (calcium/calmodulin dependent serine protein kinase)
- CBX1 (chromobox 1)
- CCDC12 (coiled-coil domain containing 12)
- CD84 (CD84 molecule)
- CEP350 (centrosomal protein 350)
- CLASP1 (cytoplasmic linker associated protein 1)
- COBLL1 (cordon-bleu WH2 repeat protein like 1)
- COMMD4 (COMM domain containing 4)
- COPS7B (COP9 signalosome subunit 7B)
- DHRS1 (dehydrogenase/reductase 1)
- DNAJB14 (DnaJ heat shock protein family (Hsp40) member B14)
- DNAJC10 (DnaJ heat shock protein family (Hsp40) member C10)
- DPH5 (diphthamide biosynthesis 5)
- DPYSL3 (dihydropyrimidinase like 3)
- EIF2B5 (eukaryotic translation initiation factor 2B subunit epsilon)
- ESRP2 (epithelial splicing regulatory protein 2)
- ESRRB (estrogen related receptor beta)
- FAM91A1 (family with sequence similarity 91 member A1)
- FAT1 (FAT atypical cadherin 1)
- FKBP10 (FKBP prolyl isomerase 10)
- GCAT (glycine C-acetyltransferase)
- GMEB1 (glucocorticoid modulatory element binding protein 1)
- GNA13 (G protein subunit alpha 13)
- GNAQ (G protein subunit alpha q)
- GSK3B (glycogen synthase kinase 3 beta)
- GSKIP (GSK3B interacting protein)
- HOOK3 (hook microtubule tethering protein 3)
- HSF1 (heat shock transcription factor 1)
- IFRD1 (interferon related developmental regulator 1)
- ILK (integrin linked kinase)
- INPPL1 (inositol polyphosphate phosphatase like 1)
- ITPR2 (inositol 1,4,5-trisphosphate receptor type 2)
- IVL (involucrin)
- IWS1 (interacts with SUPT6H, CTD assembly factor 1)
- KRT1 (keratin 1)
- LANCL1 (LanC like glutathione S-transferase 1)
- LRRC57 (leucine rich repeat containing 57)
- MAN2B1 (mannosidase alpha class 2B member 1)
- MANBAL (mannosidase beta like)
- MB (myoglobin)
- MBTD1 (mbt domain containing 1)
- MED29 (mediator complex subunit 29)
- MORF4L2 (mortality factor 4 like 2)
- MPC2 (mitochondrial pyruvate carrier 2)
- MTG2 (mitochondrial ribosome associated GTPase 2)
- NAGA (alpha-N-acetylgalactosaminidase)
- NRF1 (nuclear respiratory factor 1)
- NRP1 (neuropilin 1)
- OAT (ornithine aminotransferase)
- PALS1 (protein associated with LIN7 1, MAGUK p55 family member)
- PAPSS1 (3'-phosphoadenosine 5'-phosphosulfate synthase 1)
- PDK3 (pyruvate dehydrogenase kinase 3)
- PDLIM2 (PDZ and LIM domain 2)
- PKN1 (protein kinase N1)
- PLEKHF2 (pleckstrin homology and FYVE domain containing 2)
- PLK1 (polo like kinase 1)
- POFUT2 (protein O-fucosyltransferase 2)
- PPIE (peptidylprolyl isomerase E)
- PPP6C (protein phosphatase 6 catalytic subunit)
- PRKDC (protein kinase, DNA-activated, catalytic subunit)
- PRR3 (proline rich 3)
- QTRT1 (queuine tRNA-ribosyltransferase catalytic subunit 1)
- RAD54L (RAD54 like)
- RBM45 (RNA binding motif protein 45)
- RBPJ (recombination signal binding protein for immunoglobulin kappa J region)
- RMI2 (RecQ mediated genome instability 2)
- RNA5SP422 (RNA, 5S ribosomal pseudogene 422)
- RXRB (retinoid X receptor beta)
- SEC24B (SEC24 homolog B, COPII component)
- SF3B6 (splicing factor 3b subunit 6)
- SIRT2 (sirtuin 2)
- SLC25A12 (solute carrier family 25 member 12)
- SMG5 (SMG5 nonsense mediated mRNA decay factor)
- SP1 (Sp1 transcription factor)
- SPDL1 (spindle apparatus coiled-coil protein 1)
- STK3 (serine/threonine kinase 3)
- STXBP2 (syntaxin binding protein 2)
- TDP1 (tyrosyl-DNA phosphodiesterase 1)
- TEX264 (testis expressed 264, ER-phagy receptor)
- TMEM11 (transmembrane protein 11)
- TP53BP1 (tumor protein p53 binding protein 1)
- TRAM1 (translocation associated membrane protein 1)
- TTC7A (tetratricopeptide repeat domain 7A)
- TXNDC15 (thioredoxin domain containing 15)
- UBTF (upstream binding transcription factor)
- USF2 (upstream transcription factor 2, c-fos interacting)
- USP11 (ubiquitin specific peptidase 11)
- WAC (WW domain containing adaptor with coiled-coil)

Gene list: LU-65
cell line derived from Non-Small Cell Lung Carcinoma Tumour (Cell Model Passports, SIDM00547)
Link: https://cellmodelpassports.sanger.ac.uk/passports/SIDM00547
